IXAZOMIB CITRATE
Homo sapiens, Probes & Drugs

Targets (38):
- ADRM1 (ADRM1 26S proteasome ubiquitin receptor): inhibitor; drug target
- PSMA1 (proteasome 20S subunit alpha 1): inhibitor; drug target
- PSMA2 (proteasome 20S subunit alpha 2): inhibitor; drug target
- PSMA3 (proteasome 20S subunit alpha 3): inhibitor; drug target
- PSMA4 (proteasome 20S subunit alpha 4): inhibitor; drug target
- PSMA5 (proteasome 20S subunit alpha 5): inhibitor; drug target
- PSMA6 (proteasome 20S subunit alpha 6): inhibitor; drug target
- PSMA7 (proteasome 20S subunit alpha 7): inhibitor; drug target
- PSMA8 (proteasome 20S subunit alpha 8): inhibitor; drug target
- PSMB1 (proteasome 20S subunit beta 1): inhibitor; drug target
- PSMB10 (proteasome 20S subunit beta 10): inhibitor; drug target
- PSMB11 (proteasome subunit beta 11): inhibitor; drug target
- PSMB2 (proteasome 20S subunit beta 2): inhibitor; drug target
- PSMB3 (proteasome 20S subunit beta 3): inhibitor; drug target
- PSMB4 (proteasome 20S subunit beta 4): inhibitor; drug target
- PSMB5 (proteasome 20S subunit beta 5): biochemical pActivity 8.75
- PSMB6 (proteasome 20S subunit beta 6): inhibitor; drug target
- PSMB7 (proteasome 20S subunit beta 7): inhibitor; drug target
- PSMB8 (proteasome 20S subunit beta 8): inhibitor; drug target
- PSMB9 (proteasome 20S subunit beta 9): inhibitor; drug target
- PSMC1 (proteasome 26S subunit, ATPase 1): inhibitor; drug target
- PSMC2 (proteasome 26S subunit, ATPase 2): inhibitor; drug target
- PSMC3 (proteasome 26S subunit, ATPase 3): inhibitor; drug target
- PSMC4 (proteasome 26S subunit, ATPase 4): inhibitor; drug target
- PSMC5 (proteasome 26S subunit, ATPase 5): inhibitor; drug target
- PSMC6 (proteasome 26S subunit, ATPase 6): inhibitor; drug target
- PSMD1 (proteasome 26S subunit, non-ATPase 1): inhibitor; drug target
- PSMD11 (proteasome 26S subunit, non-ATPase 11): inhibitor; drug target
- PSMD12 (proteasome 26S subunit, non-ATPase 12): inhibitor; drug target
- PSMD13 (proteasome 26S subunit, non-ATPase 13): inhibitor; drug target
- PSMD14 (proteasome 26S subunit, non-ATPase 14): inhibitor; drug target
- PSMD2 (proteasome 26S subunit ubiquitin receptor, non-ATPase 2): inhibitor; drug target
- PSMD3 (proteasome 26S subunit, non-ATPase 3): inhibitor; drug target
- PSMD4 (proteasome 26S subunit ubiquitin receptor, non-ATPase 4): inhibitor; drug target
- PSMD6 (proteasome 26S subunit, non-ATPase 6): inhibitor; drug target
- PSMD7 (proteasome 26S subunit, non-ATPase 7): inhibitor; drug target
- PSMD8 (proteasome 26S subunit, non-ATPase 8): inhibitor; drug target
- SEM1 (SEM1 26S proteasome subunit): inhibitor; drug target
